# regulation of protein catabolic process

Organism: Candida dubliniensis CD36
Source: Gene Ontology annotations
Aspect: biological process
Evidence codes: IEA electronic annotation

Any process that modulates the frequency, rate or extent of the chemical reactions and pathways resulting in the breakdown of a protein by the destruction of the native, active configuration, with or without the hydrolysis of peptide bonds.

Genes annotated directly (3):
- RPN3 (proteasome regulatory particle lid subunit): acts upstream of or within, IEA
- RPN1 (proteasome regulatory particle base subunit): acts upstream of or within, IEA
- RPN2 (proteasome regulatory particle base subunit): acts upstream of or within, IEA

Further genes annotated to more specific terms (5):
TRY3 CD36_40520 TOR1 OFD1 CDC28

Identifier: GO:0042176
Synonyms: regulation of cellular protein breakdown; regulation of cellular protein catabolic process; regulation of cellular protein catabolism; regulation of cellular protein degradation; regulation of protein breakdown; regulation of protein catabolism
Parent terms: is a regulation of catabolic process; is a regulation of protein metabolic process
Regulates: regulates protein catabolic process
Child terms with annotated genes: negative regulation of protein catabolic process (2); positive regulation of protein catabolic process (4); regulation of proteasomal protein catabolic process (4); regulation of protein catabolic process in the vacuole (1); regulation of ubiquitin-dependent protein catabolic process (4)
